GO term: copper ion transport
Species: Drosophila melanogaster
Database: Gene Ontology annotations
Description: The directed movement of copper (Cu) ions into, out of or within a cell, or between cells, by means of some agent such as a transporter or pore.
Identifier: GO:0006825
Parent terms: is a transition metal ion transport
Child terms with annotated genes: copper ion import (7); copper ion transmembrane transport (5)
Aspect: biological process
Evidence codes: IDA direct assay; IMP mutant phenotype

Genes annotated directly (3):
- Ctr1A (Copper transporter 1A): involved in, IDA PMID:12966081; IMP PMID:20351114
- Ctr1B (Copper transporter 1B): involved in, IDA PMID:12966081; IMP PMID:20351114
- Ctr1C (Copper transporter 1C): involved in, IMP PMID:20351114

Further genes annotated to more specific terms (4):
- ATP7 (ATP7)
- dve (defective proventriculus)
- Mvl (Malvolio)
- Psn (Presenilin)
